stiff skin syndrome
Xenopus laevis, Alliance of Genome Resources disease annotations

A skin disease characterized by hard, thick skin, usually over the entire body, limiting joint mobility and causing flexion contractures that has material basis in heterozygous mutation in the FBN1 gene on chromosome 15q21.1.

Identifier: DOID:0111561
Synonyms: SSKS
Parent terms: is a autosomal dominant disease; is a syndrome; is a Contracture; is a Genetic Skin Diseases
Evidence codes: IEA electronic annotation

Associated genes (2):
- fbn1.S (fibrillin 1 S homeolog): implicated via orthology, IEA based on FBN1 (Hsa)
- fbn1.L (fibrillin 1 L homeolog): implicated via orthology, IEA based on FBN1 (Hsa)
